# larval gnathal ganglion

Organism: Drosophila melanogaster
Source: FlyBase phenotype annotations (phenotypic class, or the anatomical structure affected)

Region of the embryonic/larval central nervous system consisting of the neuromeres of the three gnathal segments; mandibular, maxillary and labial (Hartenstein et al., 2018). Compared to thoracic and abdominal neuromeres, the number and size of primary lineages are decreased in the labial neuromere, and decrease further in each successive anterior gnathal neuromere (Rickert et al., 2018). It is found in the subesophageal zone, between the tritocerebrum and the prothoracic neuromere (Hartenstein et al., 2018). It separates from the prothoracic neuromere during metamorphosis (Kendroud et al., 2018).

Genes whose perturbation gives this phenotype (1):
- Dr (Drop): Dr<Δ68> (embryonic stage 15) PMID:16929521

Identifier: FBbt:00100138
Synonyms: embryonic/larval gnathal ganglion; embryonic/larval SOG; embryonic/larval subesophageal ganglion; larval GNG; larval SEG; larval SOG
Parent terms: is a gnathal ganglion; part of larval subesophageal zone
